GOBP_T_CELL_ACTIVATION_INVOLVED_IN_IMMUNE_RESPONSE
Homo sapiens, MSigDB 2026.2.Hs, GO biological process

T cell activation involved in immune response

Exact source: GO:0002286

Members (127):
- CD81 (CD81 molecule)
- LCP1 (lymphocyte cytosolic protein 1)
- IL6 (interleukin 6)
- CD46 (CD46 molecule)
- MEN1 (menin 1)
- CD74 (CD74 molecule)
- FOXP3 (forkhead box P3)
- SEMA6D (semaphorin 6D)
- FCGR2B (Fc gamma receptor IIb)
- JAK1 (Janus kinase 1)
- IL6ST (interleukin 6 cytokine family signal transducer)
- HLA-DRB1 (major histocompatibility complex, class II, DR beta 1)
- PCK1 (phosphoenolpyruvate carboxykinase 1)
- GATA3 (GATA binding protein 3)
- RORC (RAR related orphan receptor C)
- RC3H2 (ring finger and CCCH-type domains 2)
- PSMB4 (proteasome 20S subunit beta 4)
- TNFSF4 (TNF superfamily member 4)
- IL18RAP (interleukin 18 receptor accessory protein)
- ANXA1 (annexin A1)
- MYB (MYB proto-oncogene, transcription factor)
- IFNA7 (interferon alpha 7)
- IFNW1 (interferon omega 1)
- RARA (retinoic acid receptor alpha)
- IL18 (interleukin 18)
- STAT3 (signal transducer and activator of transcription 3)
- EP300 (EP300 lysine acetyltransferase)
- BRD4 (bromodomain containing 4)
- LY9 (lymphocyte antigen 9)
- JAK3 (Janus kinase 3)
- IFNA2 (interferon alpha 2)
- PSMA5 (proteasome 20S subunit alpha 5)
- TMEM98 (transmembrane protein 98)
- MTOR (mechanistic target of rapamycin kinase)
- CD86 (CD86 molecule)
- STAT4 (signal transducer and activator of transcription 4)
- SPN (sialophorin)
- IFNA10 (interferon alpha 10)
- NFKBID (NFKB inhibitor delta)
- NCKAP1L (NCK associated protein 1 like)
- SEMA4A (semaphorin 4A)
- PSMB3 (proteasome 20S subunit beta 3)
- MALT1 (MALT1 paracaspase)
- CEACAM1 (CEA cell adhesion molecule 1)
- PSMB10 (proteasome 20S subunit beta 10)
- CD1C (CD1c molecule)
- F2RL1 (F2R like trypsin receptor 1)
- RORA (RAR related orphan receptor A)
- PSMB9 (proteasome 20S subunit beta 9)
- IL6R (interleukin 6 receptor)
- STXBP2 (syntaxin binding protein 2)
- IL23R (interleukin 23 receptor)
- NLRP3 (NLR family pyrin domain containing 3)
- SLAMF6 (SLAM family member 6)
- PSMB2 (proteasome 20S subunit beta 2)
- IFNA14 (interferon alpha 14)
- RC3H1 (ring finger and CCCH-type domains 1)
- BRD2 (bromodomain containing 2)
- PSMA3 (proteasome 20S subunit alpha 3)
- CRACR2A (calcium release activated channel regulator 2A)
- IFNK (interferon kappa)
- IRF4 (interferon regulatory factor 4)
- EOMES (eomesodermin)
- HMGB1 (high mobility group box 1)
- VAMP8 (vesicle associated membrane protein 8)
- LOXL3 (lysyl oxidase like 3)
- KMT2A (lysine methyltransferase 2A)
- IFNA4 (interferon alpha 4)
- CCL19 (C-C motif chemokine ligand 19)
- OPA1 (OPA1 mitochondrial dynamin like GTPase)
- IL27 (interleukin 27)
- LILRB1 (leukocyte immunoglobulin like receptor B1)
- IFNE (interferon epsilon)
- LEF1 (lymphoid enhancer binding factor 1)
- PSMA7 (proteasome 20S subunit alpha 7)
- IFNA5 (interferon alpha 5)
- IL12B (interleukin 12B)
- BATF (basic leucine zipper ATF-like transcription factor)
- NFKBIZ (NFKB inhibitor zeta)
- MDK (midkine)
- TREM2 (triggering receptor expressed on myeloid cells 2)
- PSMA4 (proteasome 20S subunit alpha 4)
- IFNA16 (interferon alpha 16)
- IL18R1 (interleukin 18 receptor 1)
- IFNL1 (interferon lambda 1)
- PRKCZ (protein kinase C zeta)
- PSMB8 (proteasome 20S subunit beta 8)
- SOCS3 (suppressor of cytokine signaling 3)
- PSMA6 (proteasome 20S subunit alpha 6)
- ICAM1 (intercellular adhesion molecule 1)
- TNFSF18 (TNF superfamily member 18)
- IL12RB1 (interleukin 12 receptor subunit beta 1)
- SLC11A1 (solute carrier family 11 member 1)
- HLA-DMB (major histocompatibility complex, class II, DM beta)
- ZC3H12A (zinc finger CCCH-type containing 12A)
- IL10 (interleukin 10)
- LGALS3 (galectin 3)
- CD80 (CD80 molecule)
- ENTPD7 (ectonucleoside triphosphate diphosphohydrolase 7)
- EIF2AK4 (eukaryotic translation initiation factor 2 alpha kinase 4)
- TBX21 (T-box transcription factor 21)
- LGALS9 (galectin 9)
- SNAP23 (synaptosome associated protein 23)
- JUNB (JunB proto-oncogene, AP-1 transcription factor subunit)
- CD69 (CD69 molecule)
- IFNA6 (interferon alpha 6)
- ASCL2 (achaete-scute family bHLH transcription factor 2)
- STX11 (syntaxin 11)
- HAVCR2 (hepatitis A virus cellular receptor 2)
- LGALS1 (galectin 1)
- IFNA8 (interferon alpha 8)
- IL23A (interleukin 23 subunit alpha)
- PLXNA1 (plexin A1)
- IFNA17 (interferon alpha 17)
- PSMA1 (proteasome 20S subunit alpha 1)
- PSMB1 (proteasome 20S subunit beta 1)
- PSMA2 (proteasome 20S subunit alpha 2)
- MIR21 (microRNA 21)
- SOCS5 (suppressor of cytokine signaling 5)
- TYROBP (transmembrane immune signaling adaptor TYROBP)
- ITGAL (integrin subunit alpha L)
- STAT5A (signal transducer and activator of transcription 5A)
- SMAD7 (SMAD family member 7)
- IFNA21 (interferon alpha 21)
- HLA-DRA (major histocompatibility complex, class II, DR alpha)
- IL2 (interleukin 2)
- IFNB1 (interferon beta 1)
